carbohydrate derivative biosynthetic process
Homo sapiens, Gene Ontology annotations

The chemical reactions and pathways resulting in the formation of carbohydrate derivative.

Identifier: GO:1901137
Synonyms: carbohydrate derivative anabolism; carbohydrate derivative biosynthesis; carbohydrate derivative formation; carbohydrate derivative synthesis
Parent terms: is a biosynthetic process; is a carbohydrate derivative metabolic process
Child terms with annotated genes: aminoglycan biosynthetic process (30); dolichol-linked oligosaccharide biosynthetic process (22); glycoprotein biosynthetic process (266); nucleotide-sugar biosynthetic process (28); glycolipid biosynthetic process (83); Lewis a epitope biosynthetic process (1); glyceraldehyde-3-phosphate biosynthetic process (4); glycerol-3-phosphate biosynthetic process (6); amino sugar biosynthetic process (13); deoxyribose phosphate biosynthetic process (19); ribose phosphate biosynthetic process (163); Lewis x epitope biosynthetic process (3); D-xylulose 5-phosphate biosynthetic process (1); glycosyl compound biosynthetic process (23)
Aspect: biological process
Further genes annotated only to more specific terms: 538
Evidence codes: IDA direct assay; IEA electronic annotation

Genes annotated directly (1):
- FUT3 (fucosyltransferase 3 (Lewis blood group)): involved in, IDA PMID:1977660

Genes annotated directly: involved in, IEA (6):
GFPT1, B4GALT5, GFPT2, B4GALNT1, B4GALT6, B4GALNT2
